# amygdala (part 1 of 4)

Organism: Mus musculus
Source: Alliance of Genome Resources curated wild-type expression
Aspect: anatomical structure

Genes expressed here (2305):
- 1810015C11Rik: (TS28, RNA in situ) PMID:16602821
- 2410002F23Rik: (TS28, RNA in situ) PMID:16602821
- 4833439L19Rik: (TS28, RNA in situ) PMID:16602821
- 4930507D05Rik: (TS28, RNA in situ) PMID:16602821
- 9130024F11Rik: (TS22, RNA in situ) PMID:17953485; (TS22, RNA in situ) PMID:14681479
- 9630010G10Rik: (TS28, RNA in situ) PMID:16602821
- A2m: (TS28, RNA in situ) PMID:16602821
- A330009N23Rik: (TS28, RNA in situ) PMID:16602821
- A330076H08Rik: (TS28, RNA in situ) PMID:16602821
- A830049F12Rik: (TS23, RNA in situ) PMID:21267068
- Aacs: (TS22, RNA in situ) PMID:14681479
- Aars1: (TS22, RNA in situ) PMID:14681479
- Aatf: (TS28, RNA in situ) PMID:16602821
- AB041806: (TS28, RNA in situ) PMID:16602821
- Abat: (TS22, RNA in situ) PMID:14681479
- Abca1: (TS22, RNA in situ) PMID:14681479
- Abcb1a: (TS28, RNA in situ) PMID:16602821
- Abcb6: (TS28, RNA in situ) PMID:16602821
- Abcb7: (TS28, RNA in situ) PMID:16602821
- Abcc5: (TS22, RNA in situ) PMID:14681479
- Abcc9: (TS22, RNA in situ) PMID:14681479
- Abcf2: (TS22, RNA in situ) PMID:14681479
- Abcg4: (TS22, RNA in situ) PMID:14681479
- Abhd4: (TS28, RNA in situ) PMID:16602821
- Abhd5: (TS28, RNA in situ) PMID:16602821
- Abr: (TS28, RNA in situ) PMID:16602821
- Acaca: (TS22, RNA in situ) PMID:14681479
- Acad11: (TS28, RNA in situ) PMID:16602821
- Acad8: (TS22, RNA in situ) PMID:14681479
- Acad9: (TS22, RNA in situ) PMID:14681479
- Acadl: (TS22, RNA in situ) PMID:14681479
- Acadm: (TS22, RNA in situ) PMID:14681479; (TS28, RNA in situ) PMID:16602821
- Acadsb: (TS22, RNA in situ) PMID:14681479
- Acat2: (TS22, RNA in situ) PMID:14681479
- Ache: (TS22, RNA in situ) PMID:14681479
- Ackr1: (TS28, RNA in situ) PMID:16602821
- Ackr2 (atypical chemokine receptor 2): (TS28, RNA in situ) PMID:16602821
- Ackr3: (TS28, RNA in situ) PMID:16602821
- Ackr4: (TS28, RNA in situ) PMID:16602821
- Acly: (TS22, RNA in situ) PMID:14681479
- Aco1: (TS22, RNA in situ) PMID:14681479
- Aco2: (TS22, RNA in situ) PMID:14681479; (TS28, RNA in situ) PMID:16602821
- Acot2: (TS22, RNA in situ) PMID:14681479
- Acot7: (TS28, RNA in situ) PMID:16602821; (TS22, RNA in situ) PMID:14681479
- Acox1 (acyl-Coenzyme A oxidase 1, palmitoyl): (TS22, RNA in situ) PMID:14681479
- Acp1: (TS28, RNA in situ) PMID:16602821
- Acp2: (TS28, RNA in situ) PMID:16602821
- Acsbg1: (TS22, RNA in situ) PMID:14681479; (TS28, RNA in situ) PMID:16602821
- Acsl3: (TS22, RNA in situ) PMID:14681479
- Acsl6: (TS22, RNA in situ) PMID:14681479
- Acss1: (TS22, RNA in situ) PMID:14681479
- Acss2 (acyl-CoA synthetase short-chain family member 2): (TS22, RNA in situ) PMID:14681479
- Actc1: (TS28, RNA in situ) PMID:16602821; (TS22, RNA in situ) PMID:14681479
- Actg1: (TS28, RNA in situ) PMID:16602821
- Actl6a: (TS28, RNA in situ) PMID:16602821
- Acvr1 (activin A receptor, type 1): (TS28, RNA in situ) PMID:16602821
- Acvr1b: (TS28, RNA in situ) PMID:16602821
- Acvr1c: (TS28, RNA in situ) PMID:16602821
- Acvr2a: (TS28, RNA in situ) PMID:16602821
- Acvr2b: (TS28, RNA in situ) PMID:16602821
- Acvrl1: (TS28, RNA in situ) PMID:16602821
- Adam11: (TS28, RNA in situ) PMID:12088751; (TS28, RNA in situ) PMID:16602821
- Adamts1: (TS22, RNA in situ) PMID:14681479
- Adamts4 (ADAM metallopeptidase with thrombospondin type 1 motif 4): (TS28, knock-in reporter)
- Adamts5: (TS28, knock-in reporter); (TS22, RNA in situ) PMID:14681479
- Adar: (TS22, RNA in situ) PMID:14681479; (TS28, RNA in situ) PMID:16602821
- Adarb1: (TS28, RNA in situ) PMID:16602821
- Adarb2 (adenosine deaminase, RNA-specific, B2): (TS22, RNA in situ) PMID:14681479
- Adat1: (TS22, RNA in situ) PMID:14681479
- Adcy1: (TS22, RNA in situ) PMID:14681479; (TS28, RNA in situ) PMID:15844169; 1 more
- Adcy2: (TS28, RNA in situ) PMID:16602821; (TS28, RNA in situ) PMID:16615126
- Adcy3: (TS28, RNA in situ) PMID:16615126; (TS22, RNA in situ) PMID:14681479
- Adcy5: (TS22, RNA in situ) PMID:14681479; (TS28, RNA in situ) PMID:16615126
- Adcy6: (TS28, RNA in situ) PMID:16602821; (TS28, RNA in situ) PMID:16615126
- Adcy7: (TS28, RNA in situ) PMID:16615126
- Adcy8: (TS22, RNA in situ) PMID:17953485; (TS22, RNA in situ) PMID:14681479; 3 more
- Adcy9: (TS28, RNA in situ) PMID:16615126; (TS22, RNA in situ) PMID:14681479
- Adcyap1: (TS28, RNA in situ) PMID:16602821
- Adgrb2 (adhesion G protein-coupled receptor B2): (TS28, knock-in reporter)
- Adgre5 (adhesion G protein-coupled receptor E5): (TS28, knock-in reporter)
- Adgrl1: (TS28, RNA in situ) PMID:16602821
- Adipor2: (TS28, knock-in reporter)
- Adk: (TS22, RNA in situ) PMID:14681479
- Adnp: (TS28, RNA in situ) PMID:16602821
- Adora2a (adenosine A2a receptor): (TS28, RNA in situ) PMID:16602821
- Adora2b: (TS28, RNA in situ) PMID:16602821
- Adra1b: (TS28, RNA in situ) PMID:16602821
- Adra2a (adrenergic receptor, alpha 2a): (TS28, RNA in situ) PMID:16602821
- Adra2b: (TS28, RNA in situ) PMID:16602821
- Adra2c: (TS28, RNA in situ) PMID:16602821
- Adrb2: (TS28, RNA in situ) PMID:16602821
- Adrb3: (TS28, RNA in situ) PMID:16602821
- Adsl: (TS28, RNA in situ) PMID:16602821
- Aff2: (TS22, RNA in situ) PMID:14681479; (TS28, RNA in situ) PMID:16602821
- Aff3: (TS22, RNA in situ) PMID:14681479; (TS28, RNA in situ) PMID:12079280; 2 more
- Aff4: (TS22, RNA in situ) PMID:14681479
- Agap1: (TS28, RNA in situ) PMID:16602821
- Agbl1: (TS28, RNA in situ) PMID:16602821
- Agk: (TS22, RNA in situ) PMID:14681479
- Agpat3: (TS22, RNA in situ) PMID:14681479
- Agpat5: (TS22, RNA in situ) PMID:14681479
- Agtpbp1: (TS28, RNA in situ) PMID:16602821
- Agtr1a: (TS28, RNA in situ) PMID:16602821
- Ahctf1: (TS28, RNA in situ) PMID:16602821
- Ahcy: (TS22, RNA in situ) PMID:14681479
- Ahcyl2: (TS22, RNA in situ) PMID:14681479
- Ahi1: (TS27, immunohistochemistry) PMID:18785627; (TS22, immunohistochemistry) PMID:18785627; 3 more
- Aifm2: (TS28, RNA in situ) PMID:16602821
- Ak4: (TS22, RNA in situ) PMID:14681479; (TS28, RNA in situ) PMID:16602821
- Akap10: (TS28, RNA in situ) PMID:16602821
- Akap12 (A kinase anchor protein 12): (TS28, RNA in situ) PMID:16602821
- Akap6: (TS28, RNA in situ) PMID:16602821
- Akap8: (TS28, RNA in situ) PMID:16602821; (TS22, RNA in situ) PMID:14681479
- Akap8l: (TS28, RNA in situ) PMID:16602821
- Akap9: (TS28, RNA in situ) PMID:16602821
- Akna (AT-hook transcription factor): (TS28, RNA in situ) PMID:16602821; (TS22, RNA in situ) PMID:14681479
- Akr1b1: (TS22, RNA in situ) PMID:14681479
- Akt1: (TS28, RNA in situ) PMID:16602821
- Akt2: (TS28, RNA in situ) PMID:16602821
- Akt3: (TS28, RNA in situ) PMID:16602821
- Aldh18a1: (TS22, RNA in situ) PMID:14681479
- Aldh1a3: (TS22, RNA in situ) PMID:14681479
- Aldh2: (TS22, RNA in situ) PMID:14681479
- Aldh3a2 (aldehyde dehydrogenase family 3, subfamily A2): (TS22, RNA in situ) PMID:14681479
- Aldh6a1: (TS28, RNA in situ) PMID:16602821
- Aldh7a1: (TS28, RNA in situ) PMID:16602821
- Aldoa: (TS22, RNA in situ) PMID:14681479
- Aldoc: (TS28, RNA in situ) PMID:16602821; (TS22, RNA in situ) PMID:14681479
- Alg2: (TS22, RNA in situ) PMID:14681479
- Alk: (TS28, RNA in situ) PMID:16602821
- Alkal2: (TS23, RNA in situ) PMID:37291945
- Alms1: (TS28, RNA in situ) PMID:16602821
- Als2: (TS28, RNA in situ) PMID:16602821; (TS28, knock-in reporter) PMID:15686953
- Amigo1: (TS28, RNA in situ) PMID:16602821
- Amy1: (TS22, RNA in situ) PMID:14681479
- Angpt2: (TS28, RNA in situ) PMID:16602821
- Ank1: (TS28, RNA in situ) PMID:16602821
- Ank2 (ankyrin 2, brain): (TS28, RNA in situ) PMID:16602821
- Ankrd54: (TS28, RNA in situ) PMID:16602821
- Anp32a: (TS22, RNA in situ) PMID:14681479
- Anxa5: (TS28, RNA in situ) PMID:16602821
- Ap2b1: (TS28, RNA in situ) PMID:16602821
- Ap2m1 (adaptor-related protein complex 2, mu 1 subunit): (TS22, RNA in situ) PMID:14681479
- Ap3d1: (TS28, RNA in situ) PMID:16602821
- Apba2: (TS22, RNA in situ) PMID:14681479
- Apbb1: (TS22, RNA in situ) PMID:14681479; (TS28, northern) PMID:8894693
- Apc: (TS28, RNA in situ) PMID:16602821
- Aph1a: (TS28, RNA in situ) PMID:16602821
- Api5: (TS28, RNA in situ) PMID:16602821
- Aplnr: (TS28, RNA in situ) PMID:16602821
- Aplp1: (TS28, RNA in situ) PMID:16602821
- Apoc2: (TS28, RNA in situ) PMID:16602821
- Apod: (TS28, RNA in situ) PMID:16602821
- Apoe: (TS28, RNA in situ) PMID:16602821
- App (amyloid beta precursor protein): (TS22, RNA in situ) PMID:14681479
- Arc (activity regulated cytoskeletal-associated protein): (TS28, RNA in situ) PMID:16602821
- Arf3: (TS22, RNA in situ) PMID:14681479
- Arf6: (TS28, RNA in situ) PMID:16602821
- Arfgef3: (TS28, RNA in situ) PMID:16602821
- Arg1: (TS28, RNA in situ) PMID:16602821
- Arg2: (TS22, RNA in situ) PMID:14681479
- Arhgap26: (TS23, RNA in situ) PMID:21267068
- Arhgap44: (TS28, RNA in situ) PMID:16602821
- Arhgap5: (TS28, RNA in situ) PMID:16602821
- Arhgef7 (Rho guanine nucleotide exchange factor): (TS28, RNA in situ) PMID:16602821
- Arid1a (AT-rich interaction domain 1A): (TS22, RNA in situ) PMID:14681479
- Arid1b: (TS22, RNA in situ) PMID:14681479
- Arl4c: (TS28, RNA in situ) PMID:16602821
- Arl6ip1: (TS28, RNA in situ) PMID:16602821
- Arnt2 (aryl hydrocarbon receptor nuclear translocator 2): (TS27, RNA in situ) PMID:12502753; (TS25, RNA in situ) PMID:12502753; 1 more
- Arpc1a: (TS28, RNA in situ) PMID:16602821
- Arpc1b: (TS28, RNA in situ) PMID:16602821
- Arpp21: (TS28, RNA in situ) PMID:16602821
- Art1: (TS22, RNA in situ) PMID:14681479
- Artn: (TS28, RNA in situ) PMID:16602821
- Arvcf: (TS28, RNA in situ) PMID:16602821
- Arx: (TS28, immunohistochemistry) PMID:14992814; (TS22, RNA in situ) PMID:14681479; 3 more
- Arxes1 (adipocyte-related X-chromosome expressed sequence 1): (TS23, RNA in situ) PMID:21267068
- Asah1: (TS28, RNA in situ) PMID:16602821
- Asb5: (TS28, RNA in situ) PMID:16602821
- Ascl1: (TS28, RNA in situ) PMID:16602821
- Ascl2: (TS22, RNA in situ) PMID:14681479
- Asl: (TS22, RNA in situ) PMID:14681479
- Aspa: (TS28, RNA in situ) PMID:16602821
- Aspm: (TS28, RNA in situ) PMID:16602821
- Astn1: (TS28, RNA in situ) PMID:16602821
- Astn2: (TS28, RNA in situ) PMID:16602821
- Atf5: (TS22, RNA in situ) PMID:14681479
- Atf6b: (TS22, RNA in situ) PMID:14681479
- Atf7: (TS28, RNA in situ) PMID:16602821
- Atg12: (TS28, RNA in situ) PMID:16602821
- Atg16l1: (TS28, RNA in situ) PMID:16602821
- Atg3: (TS28, RNA in situ) PMID:16602821
- Atg4b: (TS28, RNA in situ) PMID:16602821
- Atg4c: (TS28, RNA in situ) PMID:16602821
- Atg4d: (TS28, RNA in situ) PMID:16602821
- Atg5: (TS28, RNA in situ) PMID:16602821
- Atg7: (TS28, RNA in situ) PMID:16602821
- Atic: (TS28, RNA in situ) PMID:16602821
- Atm: (TS22, RNA in situ) PMID:14681479; (TS28, RNA in situ) PMID:16602821
- Atmin: (TS28, RNA in situ) PMID:16602821
- Atoh1: (TS28, RNA in situ) PMID:16602821
- Atp11a: (TS28, RNA in situ) PMID:16602821
- Atp1a2: (TS28, RNA in situ) PMID:16602821
- Atp1b1: (TS28, RNA in situ) PMID:16602821; (TS22, RNA in situ) PMID:14681479
- Atp1b3 (ATPase, Na+/K+ transporting, beta 3 polypeptide): (TS28, RNA in situ) PMID:16602821
- Atp2b3: (TS22, RNA in situ) PMID:14681479
- Atp5f1b: (TS28, RNA in situ) PMID:16602821
- Atp5if1: (TS28, RNA in situ) PMID:16602821
- Atp5mf: (TS28, RNA in situ) PMID:16602821
- Atp5pf: (TS22, RNA in situ) PMID:14681479
- Atp6ap1: (TS22, RNA in situ) PMID:14681479
- Atp6v0a1: (TS22, RNA in situ) PMID:14681479
- Atp6v0c: (TS22, RNA in situ) PMID:14681479; (TS28, RNA in situ) PMID:16602821
- Atp6v0e2 (ATPase, H+ transporting, lysosomal V0 subunit E2): (TS22, RNA in situ) PMID:14681479
- Atp6v1a: (TS22, RNA in situ) PMID:14681479
- Atp6v1d: (TS22, RNA in situ) PMID:14681479
- Atp6v1e1: (TS22, RNA in situ) PMID:14681479
- Atp6v1g1: (TS22, RNA in situ) PMID:14681479
- Atp6v1g2: (TS22, RNA in situ) PMID:14681479
- Atp8a1: (TS22, RNA in situ) PMID:14681479; (TS28, knock-in reporter); 1 more
- Atp9a (ATPase, class II, type 9A): (TS28, RNA in situ) PMID:16602821
- Atr: (TS28, RNA in situ) PMID:16602821
- Atrnl1: (TS28, RNA in situ) PMID:14531729
- Atxn10: (TS28, RNA in situ) PMID:16602821
- Aup1: (TS28, RNA in situ) PMID:16602821
- Aurkaip1: (TS22, RNA in situ) PMID:14681479
- Auts2: (TS22, RNA in situ) PMID:14681479
- Avpr1a: (TS28, RNA in situ) PMID:16602821
- Avpr1b: (TS28, RNA in situ) PMID:16602821
- Avpr2: (TS28, RNA in situ) PMID:16602821
- Axl: (TS28, RNA in situ) PMID:16602821
- Azi2: (TS28, RNA in situ) PMID:16602821
- B3galnt1: (TS22, RNA in situ) PMID:14681479
- B3galt2: (TS22, RNA in situ) PMID:14681479
- B3galt5 (UDP-Gal:betaGlcNAc beta 1,3-galactosyltransferase, polypeptide 5): (TS28, knock-in reporter)
- B4galnt1 (beta-1,4-N-acetyl-galactosaminyl transferase 1): (TS22, RNA in situ) PMID:14681479
- B4galt6: (TS22, RNA in situ) PMID:14681479
- Baalc: (TS28, RNA in situ) PMID:16602821
- Babam2: (TS28, RNA in situ) PMID:16602821
- Bach1: (TS22, RNA in situ) PMID:14681479
- Bahcc1: (TS28, RNA in situ) PMID:16602821
- Baiap2: (TS28, RNA in situ) PMID:16602821
- Bambi: (TS22, RNA in situ) PMID:14681479
- Bax (BCL2-associated X protein): (TS28, RNA in situ) PMID:16602821
- Baz1b: (TS28, RNA in situ) PMID:16602821
- Baz2a: (TS28, RNA in situ) PMID:16602821
- Bbc3: (TS28, RNA in situ) PMID:16602821
- Bbs1: (TS28, RNA in situ) PMID:16602821
- Bbs2 (Bardet-Biedl syndrome 2): (TS28, RNA in situ) PMID:16602821
- Bbs4: (TS28, RNA in situ) PMID:16602821
- Bbs7: (TS28, RNA in situ) PMID:16602821
- BC005537: (TS28, RNA in situ) PMID:16602821
- BC006965 (cDNA sequence BC006965): (TS28, RNA in situ) PMID:16602821
- BC031181: (TS28, RNA in situ) PMID:16602821
- Bcan: (TS22, RNA in situ) PMID:17953485; (TS22, RNA in situ) PMID:14681479
- Bcas2 (BCAS2 pre-mRNA processing factor): (TS28, RNA in situ) PMID:16602821
- Bcat1: (TS27, RNA in situ) PMID:17150414; (TS28, RNA in situ) PMID:17150414
- Bcat2: (TS22, RNA in situ) PMID:14681479
- Bckdhb: (TS22, RNA in situ) PMID:14681479
- Bcl10: (TS28, RNA in situ) PMID:16602821
- Bcl11b: (TS28, RNA in situ) PMID:15465497; (TS28, RNA in situ) PMID:16602821
- Bcl2l2: (TS28, RNA in situ) PMID:16602821
- Bcl6: (TS28, RNA in situ) PMID:16602821
- Bclaf1: (TS28, RNA in situ) PMID:16602821
- Bclaf3: (TS28, RNA in situ) PMID:16602821
- Bco1: (TS22, RNA in situ) PMID:14681479
- Bdh1: (TS22, RNA in situ) PMID:14681479
- Bdnf: (TS28, RNA in situ) PMID:16602821; (TS22, RNA in situ) PMID:14681479; 1 more
- Becn1: (TS28, RNA in situ) PMID:16602821
- Bhlhe22: (TS22, RNA in situ) PMID:14681479; (TS28, RNA in situ) PMID:16602821
- Bicc1: (TS28, RNA in situ) PMID:16602821
- Bicd2 (BICD cargo adaptor 2): (TS28, RNA in situ) PMID:16602821
- Bin1: (TS28, RNA in situ) PMID:16602821
- Birc5: (TS22, RNA in situ) PMID:14681479
- Blk: (TS28, RNA in situ) PMID:16602821
- Bmi1: (TS28, RNA in situ) PMID:16602821; (TS22, RNA in situ) PMID:14681479
- Bmp1: (TS28, RNA in situ) PMID:16602821
- Bmp15: (TS28, RNA in situ) PMID:16602821
- Bmp2: (TS28, RNA in situ) PMID:16602821
- Bmp3: (TS28, RNA in situ) PMID:16602821
- Bmp4 (bone morphogenetic protein 4): (TS28, RNA in situ) PMID:16602821
- Bmp5: (TS28, RNA in situ) PMID:16602821
- Bmp6: (TS28, RNA in situ) PMID:16602821
- Bmp7: (TS28, RNA in situ) PMID:16602821
- Bmpr1a: (TS28, RNA in situ) PMID:16602821; (TS22, RNA in situ) PMID:14681479
- Bmpr1b: (TS28, RNA in situ) PMID:16602821
- Bmpr2: (TS28, RNA in situ) PMID:16602821
- Bmx: (TS28, RNA in situ) PMID:16602821
- Bmyc: (TS28, RNA in situ) PMID:16602821
- Bnip3: (TS28, RNA in situ) PMID:16602821
- Bnip3l: (TS28, RNA in situ) PMID:16602821
- Boc: (TS28, RNA in situ) PMID:16602821
- Bok: (TS28, RNA in situ) PMID:16602821
- Bpifa2: (TS28, RNA in situ) PMID:16602821
- Bptf: (TS28, RNA in situ) PMID:16602821
- Brap: (TS28, RNA in situ) PMID:16602821
- Brca1: (TS22, RNA in situ) PMID:14681479
- Brd7: (TS28, RNA in situ) PMID:16602821
- Brdt: (TS28, RNA in situ) PMID:16602821
- Brwd1: (TS22, RNA in situ) PMID:14681479
- Bsg: (TS28, RNA in situ) PMID:9572580
- Bsn: (TS28, RNA in situ) PMID:16602821
- Btbd17: (TS28, RNA in situ) PMID:16602821
- Btbd8 (BTB domain containing 8): (TS28, RNA in situ) PMID:16602821
- Btf3: (TS22, RNA in situ) PMID:14681479
- Btg1: (TS28, RNA in situ) PMID:16602821
- Btg3: (TS28, RNA in situ) PMID:16602821
- Btg4: (TS28, RNA in situ) PMID:16602821
- C130023C23Rik: (TS28, RNA in situ) PMID:16602821
- C130051G18Rik: (TS28, RNA in situ) PMID:16602821
- C130057M05Rik: (TS28, RNA in situ) PMID:16602821
- Ca11: (TS22, RNA in situ) PMID:17626619; (TS22, RNA in situ) PMID:14681479
- Ca12: (TS28, RNA in situ) PMID:16602821
- Ca2: (TS22, RNA in situ) PMID:14681479
- Ca8: (TS28, RNA in situ) PMID:16602821
- Cab39l: (TS28, RNA in situ) PMID:16602821
- Cables1: (TS28, RNA in situ) PMID:16602821
- Cacna1c (calcium channel, voltage-dependent, L type, alpha 1C subunit): (TS28, knock-in reporter)
- Cacna1g: (TS28, RNA in situ) PMID:16602821
- Cacna1s: (TS28, RNA in situ) PMID:16602821
- Cacna2d2: (TS28, RNA in situ) PMID:16602821
- Cacng1: (TS28, RNA in situ) PMID:16602821
- Cacng3: (TS28, RNA in situ) PMID:16602821; (TS28, knock-in reporter)
- Cacng4: (TS28, knock-in reporter)
- Cacng5: (TS28, RNA in situ) PMID:16602821
- Cacng6: (TS28, RNA in situ) PMID:16602821
- Cacng7: (TS28, RNA in situ) PMID:16602821
- Cacng8: (TS28, RNA in situ) PMID:16602821
- Cadm1: (TS28, RNA in situ) PMID:16602821; (TS27, RNA in situ) PMID:11711859; 2 more
- Cadps: (TS28, RNA in situ) PMID:16602821
- Calb1: (TS22, RNA in situ) PMID:14681479; (TS22, RNA in situ) PMID:17953485; 1 more
- Calb2 (calbindin 2): (TS22, RNA in situ) PMID:14681479; (TS22, RNA in situ) PMID:17953485; 5 more
- Calcb (calcitonin-related polypeptide, beta): (TS22, RNA in situ) PMID:14681479
- Calm1: (TS22, RNA in situ) PMID:14681479; (TS28, RNA in situ) PMID:16602821
- Calm2: (TS22, RNA in situ) PMID:14681479
- Calm3: (TS22, RNA in situ) PMID:14681479
- Caln1: (TS28, RNA in situ) PMID:16602821
- Calu: (TS28, RNA in situ) PMID:16602821
- Camk1: (TS28, RNA in situ) PMID:16602821
- Camk1g: (TS28, RNA in situ) PMID:16602821; (TS28, RNA in situ) PMID:12637513
- Camk2a: (TS28, RNA in situ) PMID:16602821; (TS23, RNA in situ) PMID:21267068
- Camk2b: (TS28, RNA in situ) PMID:16602821
- Camk2d: (TS28, RNA in situ) PMID:16602821
- Camk2g: (TS28, RNA in situ) PMID:16602821; (TS22, RNA in situ) PMID:14681479
- Camk4: (TS28, RNA in situ) PMID:16602821
- Camkk1: (TS28, RNA in situ) PMID:16602821
- Caml: (TS28, RNA in situ) PMID:16602821
- Camta1: (TS28, RNA in situ) PMID:16602821
- Cap1: (TS28, RNA in situ) PMID:16602821
- Capg: (TS28, RNA in situ) PMID:16602821
- Capn7: (TS28, knock-in reporter)
- Caprin1 (cell cycle associated protein 1): (TS28, RNA in situ) PMID:16602821
- Carm1: (TS28, RNA in situ) PMID:16602821
- Cars1: (TS22, RNA in situ) PMID:14681479
- Cask: (TS22, RNA in situ) PMID:14681479
- Casp3: (TS28, RNA in situ) PMID:16602821
- Casp6: (TS28, RNA in situ) PMID:16602821
- Casp8: (TS28, RNA in situ) PMID:16602821
- Casr: (TS28, RNA in situ) PMID:16602821
- Cbfa2t2 (CBFA2/RUNX1 translocation partner 2): (TS22, RNA in situ) PMID:14681479
- Cbfa2t3: (TS28, RNA in situ) PMID:16602821
- Cbfb: (TS22, RNA in situ) PMID:14681479
- Cbln1: (TS28, RNA in situ) PMID:16602821
- Cbln2: (TS28, RNA in situ) PMID:16602821
- Cbln3: (TS28, RNA in situ) PMID:16602821
- Cbln4: (TS28, RNA in situ) PMID:16930405; (TS28, RNA in situ) PMID:16602821
- Cbr1: (TS22, RNA in situ) PMID:14681479
- Cbx1 (chromobox 1): (TS22, RNA in situ) PMID:14681479
- Cbx5: (TS28, RNA in situ) PMID:16602821; (TS22, RNA in situ) PMID:14681479
- Ccdc163: (TS28, RNA in situ) PMID:16602821
- Ccdc91: (TS28, RNA in situ) PMID:16602821
- Cck (cholecystokinin): (TS25, RNA in situ) PMID:18462884; (TS22, RNA in situ) PMID:18462884; 4 more
- Cckbr: (TS28, RNA in situ) PMID:16602821
- Ccl12: (TS28, RNA in situ) PMID:16602821
- Ccl17: (TS28, RNA in situ) PMID:16602821
- Ccl2 (C-C motif chemokine ligand 2): (TS28, RNA in situ) PMID:16602821
- Ccl25: (TS28, RNA in situ) PMID:16602821
- Ccl4: (TS28, RNA in situ) PMID:16602821
- Ccl5: (TS28, RNA in situ) PMID:16602821
- Ccl7: (TS28, RNA in situ) PMID:16602821
- Ccn1 (cellular communication network factor 1): (TS22, RNA in situ) PMID:14681479
- Ccn3: (TS28, RNA in situ) PMID:16602821
- Ccna2: (TS22, RNA in situ) PMID:14681479; (TS28, RNA in situ) PMID:16602821
- Ccnc: (TS28, RNA in situ) PMID:16602821
- Ccnd1: (TS28, RNA in situ) PMID:16602821
- Ccnd2: (TS28, RNA in situ) PMID:16602821; (TS22, RNA in situ) PMID:14681479
- Ccnd3: (TS28, RNA in situ) PMID:16602821
- Ccnt1: (TS28, RNA in situ) PMID:16602821
- Ccr4: (TS28, RNA in situ) PMID:16602821
- Ccr5: (TS28, RNA in situ) PMID:16602821
- Ccr6: (TS28, RNA in situ) PMID:16602821
- Ccr7: (TS28, RNA in situ) PMID:16602821
- Ccr8: (TS28, RNA in situ) PMID:16602821
- Ccr9: (TS28, RNA in situ) PMID:16602821
- Ccrl2: (TS28, RNA in situ) PMID:16602821
- Cd200: (TS28, RNA in situ) PMID:16602821
- Cd200r1: (TS28, RNA in situ) PMID:16602821
- Cd247: (TS28, RNA in situ) PMID:16602821
- Cd38: (TS22, RNA in situ) PMID:14681479
- Cd5l: (TS28, RNA in situ) PMID:16602821
- Cd81: (TS22, RNA in situ) PMID:14681479
- Cd86: (TS28, RNA in situ) PMID:16602821
- Cdc14a (CDC14 cell division cycle 14A): (TS22, RNA in situ) PMID:14681479
- Cdc42ep1: (TS28, RNA in situ) PMID:16602821
- Cdc42ep4: (TS28, RNA in situ) PMID:16602821
- Cdc45: (TS28, RNA in situ) PMID:16602821
- Cdc6: (TS28, RNA in situ) PMID:16602821
- Cdc73: (TS28, RNA in situ) PMID:16602821
- Cdca5 (cell division cycle associated 5): (TS22, RNA in situ) PMID:14681479
- Cdca7 (cell division cycle associated 7): (TS22, RNA in situ) PMID:14681479
- Cdh1: (TS28, RNA in situ) PMID:16602821
- Cdh10: (TS22, RNA in situ) PMID:14681479
- Cdh11: (TS22, RNA in situ) PMID:14681479; (TS28, RNA in situ) PMID:16602821
- Cdh12: (TS28, RNA in situ) PMID:20723620
- Cdh13: (TS22, RNA in situ) PMID:14681479; (TS22, RNA in situ) PMID:17953485
- Cdh15: (TS28, RNA in situ) PMID:16602821
- Cdh18: (TS23, RNA in situ) PMID:21862448; (TS28, RNA in situ) PMID:16602821
- Cdh2: (TS22, RNA in situ) PMID:14681479
- Cdh20: (TS28, RNA in situ) PMID:16602821; (TS22, RNA in situ) PMID:14681479
- Cdh22: (TS28, RNA in situ) PMID:20723620; (TS28, RNA in situ) PMID:16602821; 1 more
- Cdh23 (cadherin related 23 (otocadherin)): (TS23, RNA in situ) PMID:21267068; (TS22, RNA in situ) PMID:34321999
- Cdh3: (TS28, RNA in situ) PMID:16602821
- Cdh4: (TS27, RNA in situ) PMID:15905963; (TS22, RNA in situ) PMID:14681479; 2 more
- Cdh5 (cadherin 5): (TS22, RNA in situ) PMID:14681479
- Cdh6: (TS22, RNA in situ) PMID:14681479; (TS28, RNA in situ) PMID:16602821
- Cdh8: (TS22, RNA in situ) PMID:17953485; (TS22, RNA in situ) PMID:14681479; 4 more
- Cdk1: (TS22, RNA in situ) PMID:14681479
- Cdk11b: (TS22, RNA in situ) PMID:14681479
- Cdk14: (TS28, RNA in situ) PMID:9547506
- Cdk17: (TS28, RNA in situ) PMID:16602821
- Cdk4: (TS28, RNA in situ) PMID:16602821; (TS22, RNA in situ) PMID:14681479
- Cdk5: (TS28, RNA in situ) PMID:16602821; (TS22, RNA in situ) PMID:14681479
- Cdk5r1: (TS22, RNA in situ) PMID:14681479; (TS28, RNA in situ) PMID:16602821
- Cdk5rap2: (TS28, RNA in situ) PMID:16602821
- Cdk6: (TS28, RNA in situ) PMID:16602821
- Cdkl5: (TS28, RNA in situ) PMID:15917271
- Cdkn1a: (TS28, RNA in situ) PMID:16602821; (TS22, RNA in situ) PMID:14681479
- Cdkn1b: (TS28, RNA in situ) PMID:16602821
- Cdkn1c: (TS28, RNA in situ) PMID:16602821; (TS22, RNA in situ) PMID:14681479
- Cdkn2a: (TS28, RNA in situ) PMID:16602821
- Cdkn2b: (TS28, RNA in situ) PMID:16602821
- Cdkn2c: (TS28, RNA in situ) PMID:16602821
- Cdkn2d: (TS28, RNA in situ) PMID:16602821
- Cdo1: (TS22, RNA in situ) PMID:14681479
- Cdon: (TS28, RNA in situ) PMID:16602821
- Cdr2: (TS28, RNA in situ) PMID:16602821
- Cds2: (TS28, RNA in situ) PMID:16602821
- Ceacam1: (TS28, RNA in situ) PMID:16602821
- Ceacam14: (TS28, RNA in situ) PMID:16602821
- Celf2: (TS28, RNA in situ) PMID:16602821
- Celsr2: (TS28, knock-in reporter)
- Celsr3: (TS28, RNA in situ) PMID:16602821
- Cemip: (TS28, RNA in situ) PMID:16602821
- Cemip2: (TS22, RNA in situ) PMID:14681479; (TS22, RNA in situ) PMID:17953485
- Cep120 (centrosomal protein 120): (TS28, RNA in situ) PMID:16602821
- Cerk: (TS22, RNA in situ) PMID:14681479
- Ces2g: (TS22, RNA in situ) PMID:14681479
- Cfdp1: (TS28, RNA in situ) PMID:16602821
- Cfh: (TS28, RNA in situ) PMID:16602821
- Cflar: (TS28, RNA in situ) PMID:16602821
- Chaf1b: (TS22, RNA in situ) PMID:14681479
- Chat: (TS22, immunohistochemistry) PMID:25641263; (TS28, RNA in situ) PMID:16602821; 1 more
- Chchd3: (TS28, RNA in situ) PMID:16602821
- Chd2: (TS22, RNA in situ) PMID:14681479
- Chd7: (TS28, RNA in situ) PMID:16602821
- Chdh: (TS22, RNA in situ) PMID:14681479
- Chgb: (TS28, RNA in situ) PMID:16602821
- Chic1: (TS28, RNA in situ) PMID:16602821
- Chkb: (TS22, RNA in situ) PMID:14681479
- Chl1: (TS28, RNA in situ) PMID:16602821
- Chmp2b (charged multivesicular body protein 2B): (TS28, immunohistochemistry) PMID:25698751
- Chn1: (TS28, RNA in situ) PMID:16602821
- Chn2: (TS28, RNA in situ) PMID:16602821
- Chodl (chondrolectin): (TS22, RNA in situ) PMID:14681479
- Chrd: (TS28, RNA in situ) PMID:16602821; (TS22, RNA in situ) PMID:14681479
- Chrm1: (TS28, RNA in situ) PMID:16602821
- Chrm2: (TS28, RNA in situ) PMID:16602821
- Chrm3: (TS22, RNA in situ) PMID:14681479; (TS28, RNA in situ) PMID:16602821
- Chrm4: (TS28, RNA in situ) PMID:16602821; (TS22, RNA in situ) PMID:14681479
- Chrm5: (TS28, RNA in situ) PMID:16602821
- Chrna2: (TS24, RNA in situ) PMID:25641263; (TS23, RNA in situ) PMID:21267068; 3 more
- Chrna3: (TS28, RNA in situ) PMID:16602821
- Chrna4: (TS22, RNA in situ) PMID:17953485; (TS22, RNA in situ) PMID:14681479
- Chrna6: (TS28, RNA in situ) PMID:16602821
- Chrna7: (TS28, RNA in situ) PMID:16602821
- Chrnb2: (TS22, RNA in situ) PMID:14681479; (TS28, RNA in situ) PMID:16602821
- Chrnb3: (TS28, RNA in situ) PMID:16602821
- Chrnb4: (TS22, RNA in situ) PMID:17953485; (TS22, RNA in situ) PMID:14681479; 1 more
- Chst1: (TS22, RNA in situ) PMID:14681479
- Chst2: (TS22, RNA in situ) PMID:14681479; (TS23, RNA in situ) PMID:21267068
- Chst3 (carbohydrate sulfotransferase 3): (TS28, knock-in reporter)
- Ciita: (TS28, RNA in situ) PMID:16602821
- Cisd2: (TS28, RNA in situ) PMID:16602821
- Cit: (TS28, RNA in situ) PMID:16602821
- Cited2: (TS22, RNA in situ) PMID:14681479
- Ckb: (TS28, RNA in situ) PMID:16602821
- Ckmt1: (TS28, RNA in situ) PMID:16602821
- Clcn1 (chloride channel, voltage-sensitive 1): (TS28, RNA in situ) PMID:16602821
- Clcn2: (TS28, RNA in situ) PMID:16602821
- Cldn1: (TS28, RNA in situ) PMID:16602821
- Cldn5: (TS28, RNA in situ) PMID:16602821
- Cln3: (TS28, RNA in situ) PMID:16602821
- Cln5: (TS28, RNA in situ) PMID:16602821
- Cln6: (TS28, RNA in situ) PMID:16602821
- Cln8: (TS28, RNA in situ) PMID:16602821
- Clstn1 (calsyntenin 1): (TS28, RNA in situ) PMID:16602821
- Clu: (TS28, RNA in situ) PMID:16602821
- Cmas: (TS22, RNA in situ) PMID:14681479
- Cmklr1: (TS28, RNA in situ) PMID:16602821
- Cmtm5: (TS28, RNA in situ) PMID:16602821
- Cnih1: (TS22, RNA in situ) PMID:14681479
- Cnih2: (TS22, RNA in situ) PMID:14681479
- Cnih3: (TS22, RNA in situ) PMID:14681479
- Cnmd: (TS28, RNA in situ) PMID:16602821
- Cnn2: (TS28, RNA in situ) PMID:16602821
- Cnnm2: (TS28, RNA in situ) PMID:16602821
- Cnot1: (TS28, RNA in situ) PMID:16602821
- Cnot6: (TS22, RNA in situ) PMID:14681479
- Cnr1: (TS28, RNA in situ) PMID:16602821; (TS22, RNA in situ) PMID:14681479
- Cnr2: (TS28, RNA in situ) PMID:16602821
- Cntfr: (TS28, RNA in situ) PMID:16602821
- Cntn1: (TS22, RNA in situ) PMID:14681479
- Cntn4: (TS28, RNA in situ) PMID:16602821
- Cntn5: (TS28, RNA in situ) PMID:28346043; (TS28, immunohistochemistry) PMID:28346043
- Cntn6: (TS23, RNA in situ) PMID:21267068; (TS27, RNA in situ) PMID:10717476; 1 more
- Col18a1: (TS22, RNA in situ) PMID:14681479
- Col20a1: (TS28, RNA in situ) PMID:16602821
- Col3a1: (TS28, RNA in situ) PMID:16602821
- Col4a1: (TS22, RNA in situ) PMID:14681479
- Col6a1: (TS22, RNA in situ) PMID:14681479
- Col9a2: (TS28, RNA in situ) PMID:16602821
- Col9a3: (TS28, RNA in situ) PMID:16602821
- Colgalt2: (TS28, RNA in situ) PMID:16602821
- Comt: (TS28, RNA in situ) PMID:16602821; (TS22, RNA in situ) PMID:14681479
- Copg1: (TS22, RNA in situ) PMID:14681479
- Cops2 (COP9 signalosome subunit 2): (TS22, RNA in situ) PMID:14681479
- Cops7b: (TS28, RNA in situ) PMID:16602821
- Cort: (TS28, RNA in situ) PMID:16602821
- Cox4i2 (cytochrome c oxidase subunit 4I2): (TS22, RNA in situ) PMID:14681479
- Cox5a: (TS22, RNA in situ) PMID:14681479
- Cp: (TS28, RNA in situ) PMID:16602821
- Cpd (carboxypeptidase D): (TS22, RNA in situ) PMID:14681479
- Cpe: (TS28, RNA in situ) PMID:16602821; (TS22, RNA in situ) PMID:14681479
- Cplx1: (TS28, RNA in situ) PMID:16602821
- Cpsf4l (cleavage and polyadenylation specific factor 4-like): (TS28, RNA in situ) PMID:16602821
- Cpt1c: (TS28, RNA in situ) PMID:16602821
- Cpt2: (TS28, RNA in situ) PMID:16602821
- Crat (carnitine acetyltransferase): (TS22, RNA in situ) PMID:14681479
- Crb3: (TS28, RNA in situ) PMID:16602821
- Creb3l4: (TS28, RNA in situ) PMID:16602821
- Crebzf: (TS28, RNA in situ) PMID:16602821
- Crh: (TS28, RNA in situ) PMID:16602821
- Crhr2: (TS28, RNA in situ) PMID:16602821
- Crim1: (TS28, RNA in situ) PMID:16602821
- Crk: (TS28, RNA in situ) PMID:16602821
- Crkl: (TS28, RNA in situ) PMID:16602821
- Crls1: (TS22, RNA in situ) PMID:14681479
- Crtc2: (TS22, RNA in situ) PMID:14681479
- Crxos: (TS28, RNA in situ) PMID:16602821
- Cry2: (TS22, RNA in situ) PMID:14681479
- Cryab: (TS28, RNA in situ) PMID:16602821
- Crygb: (TS28, RNA in situ) PMID:16602821
- Cryge: (TS28, RNA in situ) PMID:16602821
- Cryzl1 (crystallin zeta like 1): (TS22, RNA in situ) PMID:14681479
- Cs: (TS22, RNA in situ) PMID:14681479
- Csf1r: (TS28, RNA in situ) PMID:16602821
- Csl: (TS22, RNA in situ) PMID:14681479
- Csmd3: (TS25, RNA in situ) PMID:21862448; (TS23, RNA in situ) PMID:21862448; 1 more
- Csn3: (TS28, RNA in situ) PMID:16602821
- Csnk1d: (TS28, RNA in situ) PMID:16602821
- Csnk1e: (TS28, RNA in situ) PMID:16602821
- Csnk1g1: (TS28, RNA in situ) PMID:16602821
- Csnk1g3: (TS28, RNA in situ) PMID:16602821
- Csnk2a1: (TS22, RNA in situ) PMID:14681479; (TS28, RNA in situ) PMID:16602821
- Csnk2a2: (TS22, RNA in situ) PMID:14681479
- Cspg5: (TS28, RNA in situ) PMID:16602821
- Csrp1: (TS22, RNA in situ) PMID:14681479
- Cst3: (TS28, RNA in situ) PMID:16602821
- Ctnna1: (TS22, RNA in situ) PMID:14681479
- Ctnna2: (TS22, RNA in situ) PMID:14681479
- Ctnnb1: (TS22, RNA in situ) PMID:14681479
- Ctnnd1: (TS28, RNA in situ) PMID:16602821
- Ctnnd2: (TS26, RNA in situ) PMID:10753311
- Ctps2 (cytidine 5'-triphosphate synthase 2): (TS22, RNA in situ) PMID:14681479

Identifier: EMAPA:32672
Parent terms: part of basal ganglia
Child terms with annotated genes: amygdalohippocampal area (11); amygdalopiriform transition area (6); anterior amygdaloid area (4); anterior cortical amygdaloid nucleus (5); basolateral amygdaloid nucleus (43); basomedial amygdaloid nucleus (19); central amygdaloid nucleus (28); cortical amygdaloid nucleus (25); intercalated amygdaloid nucleus (2); lateral amygdaloid nucleus (29); medial amygdaloid nucleus (45); posterior amygdaloid nucleus (1)
